Gene set: DG(18:3(9Z,12Z,15Z)/18:3(6Z,9Z,12Z)/0:0)
Species: Homo sapiens
Database: Harmonizome dataset HMDB Metabolites of Enzymes
Link: http://www.hmdb.ca/metabolites/HMDB07307
Set type: metabolite
Association: protein-metabolite associations by manual literature curation
Measurement: association by literature curation

Genes (120):
- TRPC7 (transient receptor potential cation channel subfamily C member 7)
- PNLIPRP2 (pancreatic lipase related protein 2 (gene/pseudogene))
- PRKCZ (protein kinase C zeta)
- RASGRP1 (RAS guanyl releasing protein 1)
- CEL (carboxyl ester lipase)
- MOGAT3 (monoacylglycerol O-acyltransferase 3)
- RASSF5 (Ras association domain family member 5)
- PITPNM1 (phosphatidylinositol transfer protein membrane associated 1)
- MYO9B (myosin IXB)
- PLPP3 (phospholipid phosphatase 3)
- DGKG (diacylglycerol kinase gamma)
- PLCH2 (phospholipase C eta 2)
- PRKCH (protein kinase C eta)
- CIT (citron rho-interacting serine/threonine kinase)
- TNS2 (tensin 2)
- STAC3 (SH3 and cysteine rich domain 3)
- DGKI (diacylglycerol kinase iota)
- PLCD3 (phospholipase C delta 3)
- PRKCE (protein kinase C epsilon)
- ARAF (A-Raf proto-oncogene, serine/threonine kinase)
- CDC42BPB (CDC42 binding protein kinase beta)
- PLEKHM1 (pleckstrin homology and RUN domain containing M1)
- PNLIPRP1 (pancreatic lipase related protein 1)
- RASSF1 (Ras association domain family member 1)
- PLCB1 (phospholipase C beta 1)
- PRKCG (protein kinase C gamma)
- UNC13B (unc-13 homolog B)
- PLCZ1 (phospholipase C zeta 1)
- PNPLA3 (patatin like domain 3, 1-acylglycerol-3-phosphate O-acyltransferase)
- UNC13C (unc-13 homolog C)
- VAV1 (vav guanine nucleotide exchange factor 1)
- GAL3ST1 (galactose-3-O-sulfotransferase 1)
- LPL (lipoprotein lipase)
- CDC42BPG (CDC42 binding protein kinase gamma)
- PLEKHM3 (pleckstrin homology domain containing M3)
- PDZD8 (PDZ domain containing 8)
- PLCD4 (phospholipase C delta 4)
- AKAP13 (A-kinase anchoring protein 13)
- PLCG1 (phospholipase C gamma 1)
- ARHGAP29 (Rho GTPase activating protein 29)
- STAC (SH3 and cysteine rich domain)
- CDS1 (CDP-diacylglycerol synthase 1)
- DGKQ (diacylglycerol kinase theta)
- UNC13A (unc-13 homolog A)
- DGAT2 (diacylglycerol O-acyltransferase 2)
- DGKA (diacylglycerol kinase alpha)
- PNPLA2 (patatin like domain 2, triacylglycerol lipase)
- DAGLB (diacylglycerol lipase beta)
- CDC42BPA (CDC42 binding protein kinase alpha)
- CDIPT (CDP-diacylglycerol--inositol 3-phosphatidyltransferase)
- MOGAT2 (monoacylglycerol O-acyltransferase 2)
- DGKK (diacylglycerol kinase kappa)
- LIPF (lipase F, gastric type)
- CHPT1 (choline phosphotransferase 1)
- PLCB3 (phospholipase C beta 3)
- PRKCB (protein kinase C beta)
- DGKE (diacylglycerol kinase epsilon)
- AWAT1 (acyl-CoA wax alcohol acyltransferase 1)
- DAGLA (diacylglycerol lipase alpha)
- PRKD2 (protein kinase D2)
- PLCE1 (phospholipase C epsilon 1)
- DGKB (diacylglycerol kinase beta)
- MYO9A (myosin IXA)
- DGKH (diacylglycerol kinase eta)
- PRKCD (protein kinase C delta)
- PRKCI (protein kinase C iota)
- PLCB2 (phospholipase C beta 2)
- ROCK2 (Rho associated coiled-coil containing protein kinase 2)
- DGAT1 (diacylglycerol O-acyltransferase 1)
- RACGAP1 (Rac GTPase activating protein 1)
- DGKZ (diacylglycerol kinase zeta)
- ARHGEF2 (Rho/Rac guanine nucleotide exchange factor 2)
- AGK (acylglycerol kinase)
- PNLIP (pancreatic lipase)
- SNTG1 (syntrophin gamma 1)
- PLCG2 (phospholipase C gamma 2)
- PLPP1 (phospholipid phosphatase 1)
- ARHGEF28 (Rho guanine nucleotide exchange factor 28)
- PLEKHM1P1 (pleckstrin homology and RUN domain containing M1 pseudogene 1)
- VAV2 (vav guanine nucleotide exchange factor 2)
- ARHGAP45 (Rho GTPase activating protein 45)
- PNLIPRP3 (pancreatic lipase related protein 3)
- DGAT2L6 (diacylglycerol O-acyltransferase 2 like 6)
- ROCK1 (Rho associated coiled-coil containing protein kinase 1)
- KSR2 (kinase suppressor of ras 2)
- RASGRP3 (RAS guanyl releasing protein 3)
- PGS1 (phosphatidylglycerophosphate synthase 1)
- KSR1 (kinase suppressor of ras 1)
- PRKCA (protein kinase C alpha)
- PLCH1 (phospholipase C eta 1)
- PRKD1 (protein kinase D1)
- TRPC6 (transient receptor potential cation channel subfamily C member 6)
- PLCD1 (phospholipase C delta 1)
- TRPC3 (transient receptor potential cation channel subfamily C member 3)
- STAC2 (SH3 and cysteine rich domain 2)
- CDS2 (CDP-diacylglycerol synthase 2)
- PLCB4 (phospholipase C beta 4)
- PRKCQ (protein kinase C theta)
- RASGRP4 (RAS guanyl releasing protein 4)
- PCYT1A (phosphate cytidylyltransferase 1A, choline)
- DGKD (diacylglycerol kinase delta)
- RAF1 (Raf-1 proto-oncogene, serine/threonine kinase)
- CHN2 (chimerin 2)
- VAV3 (vav guanine nucleotide exchange factor 3)
- SGMS1 (sphingomyelin synthase 1)
- SGMS2 (sphingomyelin synthase 2)
- GMIP (GEM interacting protein)
- RASGRP2 (RAS guanyl releasing protein 2)
- PNPLA4 (patatin like domain 4, phospholipase and triacylglycerol lipase)
- LIPG (lipase G, endothelial type)
- PRKD3 (protein kinase D3)
- BRAF (B-Raf proto-oncogene, serine/threonine kinase)
- RAPGEF2 (Rap guanine nucleotide exchange factor 2)
- MOGAT1 (monoacylglycerol O-acyltransferase 1)
- LIPE (lipase E, hormone sensitive type)
- PLPP2 (phospholipid phosphatase 2)
- LIPC (lipase C, hepatic type)
- AWAT2 (acyl-CoA wax alcohol acyltransferase 2)
- CHN1 (chimerin 1)
- DEF8 (differentially expressed in FDCP 8 homolog)
